Relations of Homo sapiens ANGPTL7 in MSigDB transcription factor motif sets, through Pathway Commons

ANGPTL7 has its expression controlled by LEF1; MAZ; MEF2A; MYOD1; NFIL3; PAX4; TCF3; TFAP4.